# LMTK2 human kinase ARCHS4 coexpression

Organism: Homo sapiens
Source: Enrichr library ARCHS4 Kinases Coexp
Set type: genes whose expression correlates most with the named gene across public RNA-seq samples
Resource: http://amp.pharm.mssm.edu/archs4

Genes (299):
YWHAG, SRCAP, MYO5A, LRTM2, CIT, PRKCZ, KIF5A, GPR158, RAB3A, NAPB, MADD, DLG4, SLC6A7, HECTD4, TPPP, NSD1, PSD, ATG2B, IQSEC3, SYNJ1, GABBR1, KCNJ4, NCDN, MAPK8IP1, GNAO1,
PSD3, WNK2, PRKCE, FAM163B, LYNX1, FAM131B, PHYHIP, SLC6A17, ZZEF1, GALNT17, GBF1, SIK3, FRMPD4, KCNA2, SLC1A2, PKP4, RPH3A, MTURN, STXBP1, PLCB1, CKMT1B, TAOK1, CNTNAP1, KIF1A, CDC42BPB,
PRUNE2, UNC80, BCL2L2, KALRN, TLN2, GRIN1, STXBP5L, TTBK1, ADGRB2, ARPP19, RAB6B, TAOK2, DAB2IP, PACSIN1, ASH1L, CHN1, ARFGEF2, NR2C2, BLTP1, PREPL, MTOR, GIT1, SEC16A, LGI3, ATP2B2,
ADCY1, SNAP25, VPS13D, SRRM2, SYP, NGEF, DIRAS2, HTT, TEF, SPTAN1, SLC25A23, SNPH, ADAM22, TJP1, SLC8A2, SLC12A5, CAMK2A, ATP2A2, VSNL1, EPB41L1, SEPTIN5, PHF24, AGAP1, KCNH1, FAM199X,
PTPRN2, CAMKK1, PPP3R1, KCNQ2, HERC1, DIP2B, KCNS2, PRPF8, KMT2D, MAPRE3, BLTP2, CHRM1, KIAA1671, CPLX2, UNC13A, KIAA0513, NCS1, FAM168B, COBL, ABHD2, RASGRF2, WNK1, TOM1L2, CALM3, SREBF2,
NR3C2, LARP1, NFAT5, PCDH1, IQSEC1, TMEM63C, FBXO41, RAB11FIP4, DYNC1H1, KLC2, MINK1, AFF4, HIVEP2, UBR4, PITPNM3, IQSEC2, KNDC1, HERC2, SIPA1L1, THRA, ANK2, LONRF2, CLSTN1, MPRIP, AKAP11,
KCNC3, SNCB, NACC2, HPCA, SV2B, HCN2, RALGAPB, ARHGEF12, RAPGEFL1, JPH3, PPP2R2C, NPTN, DNAJC5, ACACA, SYN2, GABRA1, SYT1, PTPN11, CDK5R2, CPLX1, GTF3C1, DDN, PPIP5K1, KCNH3, SLC17A7,
ATXN7L3, FAM168A, AK5, CALM1, KDM5C, PKD1, AGAP2, SOWAHA, CEP170B, BRSK1, STX1B, KIF1B, ITPR3, ABLIM1, SYNE1, RASGRF1, IDS, GRIN2A, SPTBN4, MAPK8IP3, NDRG4, OLFM1, BSN, RALGAPA1, SPTBN2,
SYT7, ATP1A3, ATP1A1, CADM3, RAP1GAP2, CTNND1, TRRAP, SMURF1, ATP9A, ASXL2, ABCA2, MFSD6, CLSTN3, WDFY3, CCDC85C, ATP2B3, ADAM11, MAPK8IP2, PCLO, ATRNL1, CMTM4, SYN1, MAP1A, TMOD2, TUBB4A,
ARHGAP35, SCN8A, SCAMP5, GABARAPL1, NEURL4, ZER1, ST8SIA3, KCNJ9, NCKAP1, DNM1, RAP1GAP, ATP8A1, SORT1, PCDHGC5, PPFIA3, PAFAH1B1, KCNS1, HPCAL4, DYNLL2, RP5-1187M17.10, SBF1, FAIM2, DNAJC6, DOCK9, EEF1A2,
HSPA12A, DNAJB2, KIAA1549L, PNMA8B, HUWE1, SNAP91, KCNA1, KCNT1, TRAPPC10, CLTC, DLGAP1, PRKAR1B, GAS7, PDPK1, ZFYVE9, RIMS3, PRRC2B, RAPGEF5, WASL, CABP1, ARHGAP32, CAMKK2, NUMA1, ARHGEF11, ASPNAT,
CAMTA2, UNC5A, DCTN1, CAMSAP2, LMTK3, SUPT6H, BAIAP2L1, MRTFB, PI4KA, PDZD4, APP, DLG2, ADGRL1, RIMS4, MCF2L, RBFOX1, PRRC2A, ABR, UPF1, NPTXR, FLNB, ZNF365, TCF20, DOCK3
